Gene list: Translesion Synthesis by POLH
Species: Homo sapiens
Database: Harmonizome dataset Reactome Pathways 2024
Link: https://reactome.org/PathwayBrowser/#/R-HSA-110320
Set type: pathway
Association: protein-pathway associations from curated pathways
Measurement: association by literature curation

Genes (19):
SPRTN, UBC, RFC1, RFC2, VCP, PCNA, POLH, RFC3, RCHY1, NPLOC4, RPA1, RFC4, RPS27A, RFC5, RPA3, UFD1, RPA2, UBB, UBA52
